Organism: Homo sapiens
Source: ChEA3 tissue library, skin
Content: genes co-expressed with the factor in samples of this tissue

Co-expressed genes (300):
HOXC6, HOXB3, HOXA4, HOXB2, HOXB8, HOXC5, HOXB4, HOXB6, HOXB5, ZNF503, RP11-834C11.12, ZNF703, HOXD4, GDI1, MAZ, HOXB9, HOXB7, MNX1, AC009336.19, TIMP2, HOXC8, NKX2-5, RCCD1, PRKACA, PRR14,
PYGO2, RHOXF1P3, GATA4, PIK3R2, MRFAP1, CYB5R3, LBX1, FOXRED2, RP4-740C4.5, GSC, RPS2, PRKCSH, HNRNPUL1, POU4F1, AMOT, FAM50A, E2F6P4, SEPHS2, TMUB1, HEY1, RP6-24A23.6, ARHGDIA, SPDYC, CDIPT, UTS2R,
HOXA5, NKX6-1, HDAC10, NAGLU, ZNF768, DVL2, CMTM1, SELENON, PDXP, CIMAP1D, CTDNEP1, ATP6V0E2, SLC16A8, HMX1, NKX3-2, BARHL2, RCN1, PNMA1, VEGFB, SZRD1, CDX2, SRSF9, HOXD8, RBBP7, EMD,
RPS4XP22, ZNF358, SLC4A2, SMIM45, NLGN2, HOXD13, AC018755.16, CRTAP, INPPL1, TMEM121, RRAGA, MBD6, SPINK2, PDX1, BCOR, PCDHGC3, ROR2, WIZ, DHFR, PRDM13, ARHGEF25, C1QL4, PRMT6, IRS4, MC4R,
NFIX, INO80E, PKN1, LMF2, MLLT1, RAB3IL1, EPHX1, EN1, FUZ, FAM229A, C3orf80, MAPK7, UBE2M, SRPX, PLOD3, GRINA, SCARF2, TMEM201, GNAS, ISLR, PABPN1, IRF2BP1, GAS1, CALM3, CDK16,
CCDC117, ENTREP3, FASTK, SORBS3, MYBL2, PCBP2, RTL8C, TMEM100, SLC35E2B, TBC1D10B, TAB1, CHERP, MBD3, B4GAT1, RP11-603B24.2, REEP1, CIZ1, TMEM240, CDK4, ZBTB45, HOXC9, LRP3, MEX3B, MSH5-SAPCD1, PCDHB10,
SF3A2, RPS4X, CCDC106, SIX5, RP11-345F18.1, MYPOP, RASGEF1C, KDELR2, HNRNPA0, CSNK1E, ARSA, SHISA8, FAM3A, KHDRBS1, MTSS2, HSPA1L, TGFBI, KCNJ8, TEX22, PGRMC2, MADCAM1, FAM219A, PHF8, PPP1R8, SCAF1,
FGFRL1, FIBIN, SCAMP4, PLBD2, HEXIM1, RADX, MGAT4B, DIRAS1, TUSC1, PTMS, HSPB6, TMEM255A, ATN1, CDK2AP1, RP11-415I12.2, MSC, RAB1B, PPP1R9B, KHSRP, AKT1S1, RPIA, ENO2, PRCC, BCRP6, LL0XNC01-240C2.1,
HPGDS, EPDR1, BTBD2, RAB5C, ARF1, AGAP14P, ZCCHC18, NUCB1, HOXD10, TPP1, GGT7, SSBP4, GBX1, RPRM, PKN3, SF3B4, SNRNP70, C9orf50, GAS2L1, DYNC2I2, TELO2, P2RX2, SYDE1, PHB1P15, CLDN23,
LRFN1, GOLM1, U2AF2, TMEM50A, FLOT1, CTU1, MBTPS2, HNRNPA1, RAVER1, RNF40, RP5-1028K7.3, PRPF19, C9orf40, KDELR1, EXO1, NKX2-3, CTBP1, GPR137, HBQ1, RP4-614C10.1, ZNF362, FKBP10, RPS6KA2, BAIAP2L2, SF3A1,
NUMBL, IGLVIVOR22-1, VAT1, ZBTB4, NRN1, CRTC2, ZNF865, PRPS1, TAF4, HOXD3, HNRNPD, FBRS, TFDP1, RAD23B, TRMT2A, GOLGA8H, PCDHGA12, TTYH3, TP53I13, PAGR1, MAP3K10, RP11-350E12.4, RIN3, RTN2, TCEA2,
NYX, GS1-304P7.1, RXRB, SOX12, PIGQ, C19orf81, GPAA1, RFLNA, HPCAL1, TSKS, MCMBP, DUSP15, USF2, HCN3, FKBP8, WBP11, RECQL4, ZDHHC1, SGCG, CDC42EP1, PABIR2, ELK1, ATP6AP1, GIPC3, NHLH2

Transcription factor: HOXC4 (homeobox C4)
